Set: MP:0009790 decreased susceptibility to viral infection induced morbidity/mortality
Species: Mus musculus
Database: Enrichr library MGI Mammalian Phenotype 2017
Set type: genes associated with a phenotype

Genes (18):
Cd200r1 Cd274 Ceacam1 Cxcr3 Fgl2 Havcr2 Il1b Jchain Khsrp Mmp9 Mx1 Nfkb1 Pias1 Socs1 Tlr3 Tmprss2 TNFRSF10A Usp21
